Organism: Drosophila melanogaster
Source: FlyBase phenotype annotations (phenotypic class, or the anatomical structure affected)

Genes whose perturbation gives this phenotype (13):
- Arpc1 (Actin-related protein 2/3 complex, subunit 1): Arpc1<R337st> (germ-line clone) PMID:12007413
- cav (caravaggio): cav<1> PMID:12510197
- chb (chromosome bows): chb<mast5> (maternal effect) PMID:12034769
- csw (corkscrew): csw<G0170> PMID:17306545
- CycA (Cyclin A): CycA<S.hs> PMID:11369230
- E(z) (Enhancer of zeste): E(z)<66> PMID:16388795; E(z)<63> PMID:16388795
- mei-41 (meiotic 41): mei-41<29D> (conditional qualifier) PMID:14711410
- okr (okra): okr<17-11> (conditional qualifier) PMID:14711410
- RfC4 (Replication factor C subunit 4): RfC4<Scim> PMID:11290718
- Scim12: Scim12<6> PMID:11290718; Scim12<5> PMID:11290718
- Top2 (Topoisomerase 2): Top2<suo2> PMID:12654903; Top2<suo1> PMID:12654903
- tsh (teashirt): tsh<NG1>
- wapl (wings apart-like): wapl<3> (maternal effect) PMID:10747063; wapl<113> (maternal effect) PMID:10747063; wapl<2> (maternal effect) PMID:10747063

Phenotype: metaphase
